# signal recognition particle binding

Organism: Dictyostelium discoideum
Source: Gene Ontology annotations
Aspect: molecular function
Evidence codes: IBA biological aspect of ancestor; IEA electronic annotation; ISS sequence or structural similarity

Binding to a signal recognition particle.

Genes annotated directly (5):
- srpR (signal recognition particle receptor alpha subunit): enables, IEA; ISS; IBA
- derl1 (hypothetical protein): enables, ISS; IBA
- derl2 (hypothetical protein): enables, ISS; IBA
- srp72 (signal recognition particle 72 kDa subunit): enables, ISS
- srp68 (signal recognition particle 68 kDa subunit): enables, IEA; IBA

Identifier: GO:0005047
Parent terms: is a ribonucleoprotein complex binding
